Relations of Homo sapiens NEIL2 in curated interaction databases, through Pathway Commons

NEIL2 interacts with AGRN (BioGRID) [PMID 29872149]; CDHR3 (IntAct/BioGRID) [PMID 32296183]; CIAO2A (BioGRID) [PMID 33961781]; CRX (IntAct/BioGRID) [PMID 32296183]; DCAF4 (BioGRID) [PMID 30945288]; EEF1AKMT3 (BioGRID) [PMID 33961781]; ELAVL1 (BioGRID) [PMID 19322201]; EP300 (BioGRID/HPRD) [PMID 15175427]; ETV6 (BioGRID) [PMID 32296183]; FOXP1 (BioGRID) [PMID 32296183]; HOMEZ (BioGRID) [PMID 32296183]; INCA1 (IntAct/BioGRID) [PMID 32296183]; KEAP1 (BioGRID) [PMID 20534351]; LCN2 (IntAct/BioGRID) [PMID 32296183]; MEOX1 (IntAct/BioGRID) [PMID 25416956, 32296183]; MKI67 (IntAct/BioGRID) [PMID 26949251]; NPAS1 (BioGRID) [PMID 33961781]; PAX5 (IntAct/BioGRID) [PMID 32296183]; PLBD1 (BioGRID) [PMID 33961781]; PSG11 (BioGRID) [PMID 33961781]; REL (IntAct/BioGRID) [PMID 25416956, 32296183]; TRIM27 (IntAct/BioGRID) [PMID 25416956, 32296183]; ZNF521 (BioGRID) [PMID 32296183].
NEIL2 is in a complex with LIG3 (CORUM) [PMID 16982218]; PDXK (CORUM) [PMID 16982218]; POLB (CORUM) [PMID 16982218]; XRCC1 (CORUM) [PMID 16982218].